Organism: Homo sapiens
Source: Alliance of Genome Resources disease annotations
Evidence codes: IAGP association of genotype and phenotype

Associated genes (1):
- KL (klotho): implicated, IAGP PMID:12110410

Further genes annotated to more specific terms (1):
SLC26A2

Disease: spondylosis
A bone structure disease that involves degeneration between vertebra located in vertebral column.
Identifier: DOID:2247
Synonyms: Spondylosis Deformans; spondylosis with myelopathy
Parent terms: is a spinal disease; is a bone structure disease
Child terms with annotated genes: spondylolysis (1)
